# carboxylic acid transport

Organism: Homo sapiens
Source: Gene Ontology annotations
Aspect: biological process
Evidence codes: IEA electronic annotation

The directed movement of carboxylic acids into, out of or within a cell, or between cells, by means of some agent such as a transporter or pore. Carboxylic acids are organic acids containing one or more carboxyl (COOH) groups or anions (COO-).

Genes annotated directly: involved in, IEA (4):
ABCC1, ABCC2, ABCC3, ABCC6

Further genes annotated to more specific terms (288):
A0AAG2SWV4, ABCB1, ABCB11, ABCB4, ABCC10, ABCC11, ABCC4, ABCC5, ABCD1, ABCD2, ABCD3, ABCD4, ABCG2, ACACB, ACE, ACE2, ACSL1, ACSL3, AKR1C1, AKR1C4, ALB, APOE, ARL6IP5, ATP8B1, BDKRB2,
BEST1, CASR, CD36, CEACAM1, CLN3, CPT1A, CPT1B, CPT2, CRABP1, CRABP2, CTNS, DRD2, DRD3, DRD4, EMB, FABP1, FABP12, FABP2, FABP3, FABP4, FABP5, FABP5P3, FABP6, FABP7, FABP9,
FOLR1, FOLR2, FOLR3, GIPC1, GJA1, GOT2, GRM2, KCNK1, KCNK2, LEP, LLGL2, LRP2, LRRC8A, LRRC8B, LRRC8C, LRRC8D, LRRC8E, LYN, LYPLA1, MFSD12, MFSD2A, MIP, MPC1, MPC1L, MPC2,
NCOA1, NCOA2, NHERF1, NMB, NMUR2, NOS2, NR1H4, NTSR1, OC90, PLA2G10, PLA2G12A, PLA2G12B, PLA2G1B, PLA2G2A, PLA2G2C, PLA2G2D, PLA2G2E, PLA2G2F, PLA2G3, PLA2G4A, PLA2G5, PMP2, PNOC, PNPLA8, PPARD,
PPARG, PRAF2, PROCA1, PSAP, RBP1, RBP2, RBP5, RBP7, RPS6KB1, RXRA, SFXN1, SFXN2, SFXN3, SFXN5, SLC10A1, SLC10A2, SLC10A3, SLC10A4, SLC10A5, SLC10A6, SLC13A2, SLC13A3, SLC13A5, SLC15A4, SLC16A1,
SLC16A10, SLC16A11, SLC16A12, SLC16A13, SLC16A14, SLC16A2, SLC16A3, SLC16A4, SLC16A5, SLC16A6, SLC16A7, SLC16A8, SLC16A9, SLC17A5, SLC17A6, SLC17A7, SLC17A8, SLC19A1, SLC19A2, SLC1A1, SLC1A2, SLC1A3, SLC1A4, SLC1A5, SLC1A6,
SLC1A7, SLC22A1, SLC22A11, SLC22A13, SLC22A2, SLC22A4, SLC22A6, SLC22A7, SLC22A8, SLC22A9, SLC23A1, SLC23A2, SLC25A1, SLC25A10, SLC25A11, SLC25A12, SLC25A13, SLC25A15, SLC25A17, SLC25A18, SLC25A2, SLC25A20, SLC25A21, SLC25A22, SLC25A26,
SLC25A29, SLC25A32, SLC25A35, SLC25A38, SLC25A44, SLC25A45, SLC26A1, SLC26A10P, SLC26A11, SLC26A2, SLC26A3, SLC26A4, SLC26A5, SLC26A6, SLC26A7, SLC26A8, SLC26A9, SLC27A1, SLC27A2, SLC27A3, SLC27A4, SLC27A5, SLC27A6, SLC2A1, SLC32A1,
SLC35D1, SLC35D2, SLC35G1, SLC36A1, SLC36A2, SLC36A3, SLC36A4, SLC38A1, SLC38A10, SLC38A11, SLC38A2, SLC38A3, SLC38A4, SLC38A5, SLC38A6, SLC38A7, SLC38A8, SLC38A9, SLC3A1, SLC3A2, SLC43A1, SLC43A2, SLC43A3, SLC44A1, SLC44A2,
SLC44A3, SLC44A4, SLC44A5, SLC46A1, SLC47A1, SLC51A, SLC51B, SLC5A12, SLC5A6, SLC5A7, SLC5A8, SLC66A1, SLC66A1LP, SLC6A1, SLC6A11, SLC6A12, SLC6A13, SLC6A14, SLC6A15, SLC6A17, SLC6A19, SLC6A20, SLC6A5, SLC6A6, SLC6A7,
SLC6A8, SLC6A9, SLC7A1, SLC7A10, SLC7A11, SLC7A13, SLC7A14, SLC7A2, SLC7A3, SLC7A4, SLC7A5, SLC7A5P1, SLC7A5P2, SLC7A6, SLC7A7, SLC7A8, SLC7A9, SLCO1A2, SLCO1B1, SLCO1B3, SLCO1B3-SLCO1B7, SLCO1B7, SLCO1C1, SLCO2A1, SLCO2B1,
SLCO3A1, SLCO4A1, SPX, STARD5, THRSP, TMEM44, TSPO2, TTYH1, TTYH2, TTYH3, UCP2, UGT1A3, VPS54

Identifier: GO:0046942
Parent terms: is a organic acid transport
Child terms with annotated genes: sulfur amino acid transport (13); beta-alanine transport (3); dicarboxylic acid transport (69); tricarboxylic acid transport (6); asparagine transport (8); monocarboxylic acid transport (155); sialic acid transport (1); aromatic amino acid transport (14); branched-chain amino acid transport (15); L-amino acid transport (77); gamma-aminobutyric acid transport (13); glycine transport (18); ornithine transport (7); phenylalanine transport (5); threonine transport (1); alanine transport (20); serine transport (8); hydroxyproline transport (1); D-amino acid transport (5); icosanoid transport (42); carboxylic acid transmembrane transport (136); ganglioside GM1 transport to membrane (1)
